Organism: Homo sapiens
Source: Gene Ontology annotations
Aspect: molecular function
Evidence codes: IBA biological aspect of ancestor; IEA electronic annotation; ISS sequence or structural similarity

Genes annotated directly (2):
- GDPD5: enables, IEA; ISS
- GPCPD1: enables, IEA; IBA

GO term: glycerophosphocholine phosphodiesterase activity
Catalysis of the reaction: H2O + L-1-glycero-3-phosphocholine = glycerol-3-phosphate + choline.
Identifier: GO:0047389
Parent terms: is a phosphoric diester hydrolase activity
